Phenotype: wing disc
Species: Drosophila melanogaster
Database: FlyBase phenotype annotations (phenotypic class, or the anatomical structure affected)
Description: Dorsal imaginal disc of the mesothorax. Precursor of dorsal mesothoracic structures of the adult including the postnotum, scutum, scutellum, wing, wing hinge and part of the notal pleura.
Identifier: FBbt:00001778
Synonyms: dorsal mesothoracic disc
Parent terms: is a dorsal thoracic disc; part of larval mesothoracic segment
Child terms with annotated genes: wing pouch (14); mesothoracic tergum primordium (1); wing hinge primordium (4); dorsal-ventral compartment boundary of the wing disc (5); anterior-posterior compartment boundary of the wing disc (4); wing disc posterior compartment (9); wing disc anterior compartment (4); wing disc epithelium proper (4); wing disc dorsal compartment (1)

Genes whose perturbation gives this phenotype (292):
- ACC (Acetyl-CoA carboxylase): Acc<1> (somatic clone) PMID:24244188; Acc<1> (somatic clone - Minute background) PMID:24244188
- Ada2b: Ada2b<unspecified> (conditional) PMID:15340070
- Ada3: Ada3<2> (third instar larval stage) PMID:17967867; Ada3<Δ9> (third instar larval stage) PMID:17967867; Ada3<3> (third instar larval stage) PMID:17967867; 2 more
- ago: ago<1> (somatic clone) PMID:15182669; ago<3> (larval stage, somatic clone) PMID:11565033
- ais: ais<167> (third instar larval stage) PMID:35628496
- Alg3: Alg3<tid1> PMID:12783860
- Alg9: Alg9<c02021> PMID:29870719
- amon: amon<Q178st> PMID:19559693; amon<C241Y> PMID:19559693
- amos: amos<Tft> PMID:12702684; amos<Tft> PMID:12702685
- Antp: Antp<Ctx> PMID:18367556
- ap: ap<md544> (third instar larval stage) PMID:20951347; ap<UGO35> PMID:16093324; ap<UGO35> PMID:10903180; 2 more
- aPKC: aPKC<k06403> (somatic clone) PMID:27074039
- APP-BP1: APP-BP1<Ex62> (somatic clone) PMID:16628230
- arr (arrow): arr<2> (somatic clone) PMID:14660542; arr<2> (somatic clone) PMID:12942089; arr<2> (larval stage, somatic clone) PMID:33139721; 1 more
- ash2: ash2<I1> PMID:17466076; ash2<I1> PMID:15371308; ash2<S112411> PMID:15371308
- asl: asl<mecD> (larval stage) PMID:27185836
- AspRS: AspRS<k05408> (cell autonomous, somatic clone) PMID:10225996
- Atat: Atat<MI10200> (third instar larval stage) PMID:32589908
- aurB: aurB<L27> (somatic clone) PMID:30298781
- ave (aveugle): ave<108V> PMID:16600911
- Axn: Axn<V72R.KI> (somatic clone, heat sensitive) PMID:26974125; Axn<V72R.I169R.L170R.KI> (somatic clone, heat sensitive) PMID:26974125; Axn<L67P.KI> (somatic clone, heat sensitive) PMID:26974125; 3 more
- babo: babo<32> PMID:9887103
- baf: baf<gfpA13T> (larval stage) PMID:36842139
- Bet3: Bet3<77> (somatic clone) PMID:29273580
- bi: bi<omb-1> PMID:10408443; bi<ΔP2-P3w> PMID:18171611; bi<1> PMID:18171611; 1 more
- Blm: Blm<N1> PMID:17603121
- blw: blw<k04409> (cell autonomous, somatic clone) PMID:10225996
- boca: boca<1> PMID:12581524
- brk: brk<UAS.cJa> (cell autonomous, third instar larval stage) PMID:16269336; brk<UAS.cJa> (cell non-autonomous, medial, third instar larval stage) PMID:16269336; brk<XH> (somatic clone) PMID:15509768; 1 more
- Brms1: Brms1<unspecified> PMID:23707898
- bun: bun<A-Q922X> (somatic clone) PMID:18226226; bun<A-Q578X> (somatic clone) PMID:18226226
- Bx (Beadex): Bx<1> PMID:19944676; Bx<hdpR590> (dorsal) PMID:10862744; Bx<J> PMID:28304774; 2 more
- by: by<33c> PMID:37510408
- Caf1-55: Caf1-55<p55-1> (larval stage, somatic clone) PMID:22241697
- cbt: cbt<D41> (third instar larval stage) PMID:33558234
- Ccdc56: Ccdc56<D11> (third instar larval stage) PMID:22610097
- CCT4: CCT4<LL03589> (somatic clone, third instar larval stage) PMID:30792539
- Cdk1: Cdk1<A171T> PMID:12456723
- Cep97: Cep97<Δ> (third instar larval stage) PMID:32589908
- CG11857: Rer1<KO> (somatic clone) PMID:38408084
- CG6066 (uncharacterized protein): Nkap<1> (larval stage, somatic clone) PMID:38059855
- Chchd3: Chchd3<D1> (somatic clone, third instar larval stage) PMID:27317679
- Chi: Chi<e5.5> (somatic clone) PMID:10862744
- chico: chico<flp147E> PMID:10399915
- ci: ci<94> (anterior, somatic clone) PMID:10693758; ci<Ce-2> (anterior, somatic clone) PMID:10693758; ci<94> (anterior, somatic clone) PMID:12756186
- cic: cic<Q474X> (somatic clone) PMID:17398096
- Cks85A: Cks85A<ex15> (third instar larval stage, heat sensitive) PMID:21827746; Cks85A<ex15> (third instar larval stage) PMID:21827746
- Clbn: Clbn<1Q> (third instar larval stage, conditional) PMID:22964637
- coro: coro<ex6> PMID:15090595
- corto: corto<420> (larval stage) PMID:9463384
- cos: cos<2> PMID:11090136
- COX5A: COX5A<tend> (larval stage) PMID:16326395
- Cp110: Cp110<Δ> PMID:24297749; Cp110<Δ> (third instar larval stage) PMID:32589908; Cp110<S.Ubi-p63E.mGFP6> PMID:24297749; 1 more
- cpa: cpa<69E> (somatic clone) PMID:16887822; cpa<43D> (somatic clone) PMID:16887822; cpa<107E> (somatic clone) PMID:21525075; 1 more
- cpb (capping protein beta): cpb<M143> (somatic clone) PMID:21525075; cpb<M143> (somatic clone) PMID:16887822
- crb: crb<82-04> (somatic clone) PMID:20498073
- crc: crc<R6> PMID:10924469; crc<1> PMID:10924469
- Csk: Csk<S030003> (somatic clone) PMID:16399076; Csk<j1D8> PMID:18061561
- cub: cub<1> PMID:8683095
- Cul3: Cul3<06430> (somatic clone) PMID:15511641; Cul3<gft2> (somatic clone) PMID:15511641
- cutlet (cutlet): cutlet<rJ865a> (somatic clone) PMID:11161570
- cv (crossveinless): cv<43> (pupal stage) PMID:26440503
- cv-c (crossveinless c): cv-c<1> (pupal stage) PMID:26440503
- da: da<10> (somatic clone, third instar larval stage) PMID:22949507
- dachs: dachs<GC13> (conditional) PMID:21111727; dachs<GC13> PMID:39373700
- Dad: Dad<UAS.cTa> (cell non-autonomous, medial, third instar larval stage) PMID:16269336; Dad<UAS.cTa> (cell autonomous, third instar larval stage) PMID:16269336
- Dad1: Dad1<k12914> (somatic clone, third instar larval stage) PMID:27693235
- dally (division abnormally delayed): dally<gem> (larval stage) PMID:35301437; dally<80> (larval stage, somatic clone) PMID:35301437
- Dark: Dark<2> PMID:16533943; Dark<1> PMID:16533943; Dark<82> (third instar larval stage) PMID:25836675
- daw: daw<ex11> (larval stage) PMID:32633716
- dco: dco<j3B9> (somatic clone) PMID:16824921; dco<3> PMID:20979026; dco<3> (larval stage) PMID:16980976
- DCP2: DCP2<tb>; DCP2<tb> (larval stage) PMID:32591349
- Dcr-1: Dcr-1<Q1948X> (somatic clone, third instar larval stage) PMID:20400939; Dcr-1<Q1147X> (somatic clone, third instar larval stage) PMID:20400939; Dcr-1<Q1147X> (somatic clone - Minute background, third instar larval stage) PMID:20400939; 1 more
- Delta: Delta<ΔICD-HA> (somatic clone) PMID:40050848; Delta<K2R-NEQN2A-HA> (larval stage, somatic clone) PMID:37974242; Delta<NEQN2A-HA> (larval stage, somatic clone) PMID:37974242
- Diap1: Diap1<UAS.cHa> (third instar larval stage) PMID:25836675
- Diap2: Diap2<7c> PMID:18166655
- Dis3: Dis3<1> (second instar larval stage, somatic clone) PMID:27029730; Dis3<2> (second instar larval stage, somatic clone) PMID:27029730
- Dis3l2: Dis3l2<12> PMID:33370287
- disp: disp<S037707> PMID:34890558
- dlg1: dlg1<A40.2> PMID:31358113; dlg1<A40.2> PMID:29870719; dlg1<8>; 6 more
- Dlg5 (Discs large 5): Dlg5<Ex13> (larval stage, somatic clone) PMID:32552730
- dlt: dlt<N1> (somatic clone) PMID:14667407; dlt<dre1> (somatic clone) PMID:14667407
- dpp: dpp<d5> PMID:7729581; dpp<FO> (somatic clone, third instar larval stage) PMID:26550824; dpp<d12> (somatic clone, third instar larval stage) PMID:26550824
- Drice (Death related ICE-like caspase): Drice<Δ1> PMID:22351928
- ds: ds<UAO71> PMID:16687445; ds<UAO71> PMID:39373700; ds<ΔICD.EGFP> PMID:39373700; 3 more
- dve (defective proventriculus): dve<01738> (somatic clone) PMID:12874133; dve<01738> PMID:12874133
- E(z): E(z)<61> PMID:16882982; E(z)<63> (somatic clone) PMID:11222153
- E2f1: E2f1<rM729> (somatic clone) PMID:9657151; E2f1<07172> (somatic clone, third instar larval stage) PMID:33558234; E2f1<su89> (wandering third instar larval stage) PMID:16198289; 1 more
- ecd: ecd<1> (heat sensitive) PMID:8293578
- ed: ed<1X5> (somatic clone) PMID:14623820; ed<RNAi.UAS.intra> (cell autonomous, somatic clone) PMID:21795280; ed<1X5> (cell autonomous, somatic clone) PMID:21795280; 6 more
- Egfr: Egfr<f11> (larval stage, somatic clone) PMID:8404527; Egfr<tsla> (somatic clone, heat sensitive) PMID:11880345; Egfr<t1> PMID:9927598; 2 more
- Egm: Egm<1> PMID:16434470
- eIF3e: eIF3e<10547> (somatic clone) PMID:18493598
- eIF4A: eIF4A<162-3> PMID:10225996; eIF4A<1013> PMID:10225996; eIF4A<1069> PMID:10225996; 1 more
- elgi: elgi<1> (third instar larval stage) PMID:30699121
- Elp3: Elp3<Ex1> PMID:21288872
- EMC1: EMC1<BG02000> (somatic clone) PMID:38031990
- EMC3: EMC3<e02662> (somatic clone) PMID:38031990
- en: en<αTub84B.PZ> (anterior, somatic clone) PMID:10693758
- ex: ex<697>; ex<AP49>; ex<e1> PMID:8269855; 2 more
- Fas3: Fas3<A142> (somatic clone, third instar larval stage) PMID:23946443
- Fili: Fili<Δ102> (somatic clone) PMID:15798200
- Fkbp14: Fkbp14<D58> (third instar larval stage) PMID:23318643
- fng: fng<13> (somatic clone) PMID:12490561; fng<13> (dorsal, somatic clone) PMID:10519550
- for: for<02> (pupal stage) PMID:26440503; for<k04703> (pupal stage) PMID:26440503
- ft: ft<k07918> (somatic clone) PMID:15652705; ft<8> (somatic clone) PMID:16735478; ft<8> (somatic clone, third instar larval stage) PMID:17045801; 5 more
- fwe: fwe<DB56> (larval stage) PMID:35301437; fwe<ΔExtra.EGFP> (larval stage) PMID:35301437
- fz: fz<1> PMID:11973308
- gig: gig<192> (somatic clone) PMID:11348591
- Gmd: Gmd<1> PMID:15692013
- Gorab: Gorab<1> PMID:29892014; Gorab<1> (larval stage) PMID:33704067; Gorab<2> (larval stage) PMID:33704067
- Grasp65: Grasp65<100.2> (pupal stage) PMID:18267086
- grim: grim<hs.PC> PMID:19056894
- grp: grp<fs1> (third instar larval stage) PMID:14729967
- gry: gry<7> (somatic clone) PMID:29273580
- H: H<mutNLS3> PMID:31326540; H<attP> PMID:31326540; H<attP> (third instar larval stage) PMID:28475577
- Hcf: Hcf<HR1> PMID:22174740
- HDAC1: HDAC1<3-10> (somatic clone) PMID:18454196; HDAC1<X5> PMID:18454196
- HDAC6: HDAC6<KO> (third instar larval stage) PMID:32589908
- heca: heca<del> (larval stage, somatic clone) PMID:30650363
- hep: hep<CA> PMID:10408443; hep<r75> PMID:10884420; hep<r75> PMID:10556069; 4 more
- hfp: hfp<EP3058> (third instar larval stage) PMID:26074141; hfp<EP3058> PMID:14993190
- hh: hh<Mrt> (cold sensitive) PMID:7867491; hh<ts2> (heat sensitive) PMID:16236766; hh<ts2> PMID:9545199; 1 more
- hid: hid<hs.PG> PMID:19056894; hid<w138> PMID:19100727; hid<05014> (third instar larval stage, conditional) PMID:22964637; 2 more
- Hinfp: Hinfp<2> (larval stage) PMID:34620709
- His3.3B: His3.3B<K9R> PMID:29133298
- HnRNP-K: HnRNP-K<v6> PMID:10523673; HnRNP-K<GMR.PC> (posterior) PMID:10523673
- hop: hop<27> (third instar larval stage) PMID:28045022
- hpo: hpo<42-47> (larval stage, somatic clone) PMID:12941273; hpo<42-48> (somatic clone) PMID:25027438
- Hrs: Hrs<5-14-3> (somatic clone, third instar larval stage) PMID:27056762; Hrs<D28> (somatic clone, third instar larval stage) PMID:27056762; Hrs<4-19-3> (somatic clone, third instar larval stage) PMID:27056762
- hth (homothorax): hth<Meis1-P2> (somatic clone) PMID:10704395
- hyd: hyd<15> (larval stage, somatic clone) PMID:39137945; hyd<K3.5> (somatic clone) PMID:21111727; hyd<1> (heat sensitive) PMID:6434357; 1 more
- InR: InR<93Dj-1> PMID:8603594; InR<E19> PMID:8603594; InR<93Dj-4> PMID:8603594
- Ipk2: Ipk2<20B> (third instar larval stage) PMID:26647185
- jumu: jumu<06439> (somatic clone) PMID:10910130; jumu<X3> (somatic clone) PMID:10910130
- kay: kay<1> PMID:9381174
- Kdm5 (Lysine demethylase 5): Kdm5<140> (third instar larval stage, conditional) PMID:29764901; Kdm5<140> (third instar larval stage) PMID:29764901
- kibra: kibra<2> (somatic clone) PMID:20159600
- kis: kis<k04513> (cell non-autonomous, larval stage, somatic clone) PMID:9491068; kis<k04513> (larval stage, somatic clone) PMID:9491068
- Klp10A: Klp10A<ThbA> PMID:24297749
- kmr: kmr<2> (pupal stage) PMID:31091453; kmr<1> (pupal stage) PMID:31091453
- kto: kto<unspecified> (somatic clone) PMID:12835386; kto<T241> (somatic clone) PMID:12835386
- l(1)7Ad: l(1)7Ad<9> PMID:17246118; l(1)7Ad<7> PMID:17246118; l(1)7Ad<6> PMID:17246118; 7 more
- l(2)gd1: l(2)gd1<1> PMID:4994924; l(2)gd1<d10> PMID:9716463; l(2)gd1<1> PMID:9335602; 2 more
- l(2)gl (lethal (2) giant larvae): l(2)gl<4> (distal, somatic clone - Minute background) PMID:23708122; l(2)gl<ts2> (heat sensitive) PMID:9022152; l(2)gl<ts1> (heat sensitive) PMID:9022152; 12 more
- l(2)k04102: l(2)k04102<k04102> (larval stage, somatic clone) PMID:9491068
- l(2)k07620: l(2)k07620<k07620> (larval stage) PMID:9491068
- l(3)mbt: l(3)mbt<ts1> (heat sensitive) PMID:8507589
- lace: lace<2> (somatic clone - Minute background) PMID:24244188; lace<k05305> PMID:10490662; lace<2> PMID:10490662
- lig: lig<PP1> PMID:12524348
- lin (lines): lin<A24> (larval stage, somatic clone) PMID:39137945; lin<A25> (larval stage, somatic clone) PMID:39137945; lin<G2> (larval stage, somatic clone) PMID:39137945
- lmgA: lmgA<EY11317> (third instar larval stage) PMID:22417125; lmgA<03424> (third instar larval stage) PMID:22417125
- Lnk: Lnk<4Q3> (somatic clone) PMID:19680438
- lok: lok<p6> (third instar larval stage) PMID:14729967; lok<p6> (conditional) PMID:18845846
- lqf (liquid facets): lqf<UIM1.EA.ΔUIM2.GFP> (larval stage) PMID:37974242
- M(2)56F: M(2)56F<H> (somatic clone) PMID:29316439
- Mad: Mad<12> (somatic clone) PMID:15774762; Mad<12> (somatic clone) PMID:21238929; Mad<UAS.cNa> PMID:18820452; 1 more
- magu (magu): magu<2> (larval stage) PMID:35301437
- mahj: mahj<1> (cell non-autonomous, somatic clone) PMID:20644714
- Mbs (Myosin binding subunit): Mbs<03802> (somatic clone, third instar larval stage) PMID:17662709
- Med: Med<2> (somatic clone) PMID:9502724; Med<8> (somatic clone) PMID:9502724
- MED1: MED1<O2> (somatic clone) PMID:30670567
- MED6 (Mediator complex subunit 6): MED6<26> (second instar larval stage) PMID:11438678
- mei-41: mei-41<29D> PMID:17483406
- Mer: Mer<4>
- MetRS-m: MetRS-m<FB> (somatic clone) PMID:22448145
- mi: mi<ΔEY22> PMID:19723762
- mib1: mib1<EY09780> PMID:15829515; mib1<EY09780> PMID:15930117
- milou: milou<k13910> PMID:10225996
- mir-9a: mir-9a<E39> (somatic clone) PMID:19944676
- Mmp2: Mmp2<W307stop> (third instar larval stage) PMID:19751719
- Moe: Moe<G0323> PMID:12511959; Moe<PL106> (third instar larval stage) PMID:16682173; Moe<PL106> (somatic clone, third instar larval stage) PMID:20519583; 1 more
- mof: mof<1> (larval stage) PMID:22072291
- mre11: mre11<Δ35K1> (third instar larval stage, conditional) PMID:29695495
- msn: msn<unspecified> (somatic clone) PMID:10469646
- mthl5: mthl5<MB03076> (larval stage) PMID:33653875
- mus304: mus304<unspecified> PMID:17483406
- mxc: mxc<16a-1> PMID:9691040; mxc<1> PMID:9691040
- Myc: Myc<PL35> PMID:16260605; Myc<PG45> PMID:16260605; Myc<αTub84B.PBb> (cell non-autonomous, somatic clone) PMID:26287461; 4 more
- myo: myo<Δ1> (larval stage) PMID:32633716
- N: N<Ax-16> (larval stage, somatic clone) PMID:10706613; N<Ax-M3> (larval stage, somatic clone) PMID:10706613; N<l1N-ts1> (heat sensitive) PMID:10207145; 11 more
- Ncoa6: Ncoa6<3PPXA.Tag:HA> (third instar larval stage) PMID:25017066
- Nct: Nct<A7> PMID:11782315; Nct<agro> (somatic clone) PMID:11782316
- Ndg: Ndg<Δ1.4> PMID:30567930; Ndg<Δ0.4> PMID:30567930
- Nf1: Nf1<E1> PMID:17114577
- Ns2: Ns2<108> (somatic clone) PMID:20944412; Ns2<51> (somatic clone) PMID:20944412
- nub (nubbin): nub<1> PMID:9326622; nub<2> PMID:9326622
- O-fut1: Ofut1<R245AKI> (third instar larval stage, temperature conditional) PMID:27129198
- Oda: Oda<lex47> PMID:12072471
- osa: osa<308> (somatic clone) PMID:19306864; osa<308> (somatic clone) PMID:9271118; osa<616> PMID:9271118
- p53: p53<5A-1-4> (somatic clone) PMID:24561262; p53<5A-1-4> (third instar larval stage, conditional) PMID:22964637; p53<-ns> (larval stage, conditional) PMID:26996664; 2 more
- Paics: Paics<1> (pupal stage) PMID:26440503
- Paip1: Paip1<1> (larval stage) PMID:37543696
- pcm (pacman): pcm<15> (third instar larval stage) PMID:26656493; pcm<14> (third instar larval stage) PMID:27630034; pcm<14> (third instar larval stage) PMID:25836675; 1 more
- Pdk1: Pdk1<5> (somatic clone) PMID:17208179
- PDZ-GEF: PDZ-GEF<k13720> (somatic clone - Minute background, third instar larval stage) PMID:17846121
- peg: peg<Del1> (third instar larval stage) PMID:34580289
- Pen: oho31<k14401b> (larval stage) PMID:7790349
- Pfas: Pfas<1-6> (prepupal stage P1) PMID:21441212
- Pgant3: Pgant3<c01318> PMID:18835818
- ph-p: ph-p<504> (somatic clone, third instar larval stage) PMID:20493818
- pic: pic<PL12c> (somatic clone, third instar larval stage) PMID:26972874
- pie: pie<EB3> PMID:14704172
- pit (pitchoune): pit<10> (larval stage, somatic clone) PMID:9716523
- pix (pixie): pix<L17> (somatic clone) PMID:16291791
- Pka-C1: Pka-C1<H2> (larval stage) PMID:33653875; Pka-C1<76a3> (larval stage) PMID:33653875; Pka-C1<unspecified> PMID:9335503
- pnt: pnt<1230> PMID:9927598
- PolE1: PolE1<pl10R> (third instar larval stage) PMID:21898761
- PolE2: PolE2<LL07627> (third instar larval stage) PMID:24224125
- promL: promL<A3-1> PMID:34890558
- Prp40: Prp40<18.2> (somatic clone, third instar larval stage) PMID:32094262
- Psn: Psn<C4> PMID:10206647; Psn<S3> PMID:10206647; Psn<B3> PMID:10206647; 8 more
- ptc: ptc<tuf-1> PMID:12783860; ptc<16> (anterior, somatic clone) PMID:11171398; ptc<S2> (anterior, somatic clone) PMID:11171398
- Pten: Pten<unspecified> PMID:11171404
- Ptth: Ptth<Delta> (third instar larval stage) PMID:29467242
- PVRAP: PVRAP<1> PMID:37510408
- pygo: pygo<S28> (somatic clone) PMID:14660542
- Rab5: Rab5<2> (somatic clone) PMID:17947427
- rad50: rad50<Δ5.1> PMID:15296753
- Ras85D (Ras oncogene at 85D): Ras85D<x7b> (somatic clone) PMID:11880345
- rasp: rasp<9B15> PMID:11861468
- Rbf: Rbf<15aΔ> (somatic clone, third instar larval stage) PMID:27056762; Rbf<Δ14> (somatic clone, wandering third instar larval stage) PMID:16198289
- Rca1: Rca1<2> (somatic clone) PMID:17099689
- Rev1: Rev1<Δ> PMID:39074150
- RhoGEF2: RhoGEF2<1.1> (somatic clone) PMID:15498489
- Rox8: Rox8<KO> (larval stage, somatic clone) PMID:33203680
- RpL14: RpL14<1> PMID:16291791
- RpS12: RpS12<s2783> (larval stage, somatic clone) PMID:29316439
- RpS21: RpS21<k16814> PMID:10022917
- RpS3: RpS3<prv9> PMID:9539436; RpS3<Plac92> (somatic clone) PMID:26287461; RpS3<Plac92> (larval stage) PMID:34313318
- rumi: rumi<44> (third instar larval stage) PMID:27129198
- S6k (Ribosomal protein S6 kinase): S6k<l-1> PMID:10497130; S6k<l-1> (larval stage) PMID:11069885
- Sara: Sara<1>
- Sas-6: Sas-6<c02901> (larval stage) PMID:33704067
- sav: sav<shrp-3> (somatic clone) PMID:12421711; sav<shrp-4> (somatic clone) PMID:12421711
- sc: sc<10-1> PMID:9665132
- scrib: scrib<1> PMID:24582964; scrib<j7B3> PMID:15611336; scrib<1> PMID:20072127; 6 more
- Scsalpha1: Scsα1<KO> (third instar larval stage) PMID:28017724
- sd (scalloped): sd<58d> PMID:12782275; sd<UCI> PMID:6788628; sd<ETX81> PMID:9914414; 2 more
- sds22: sds22<PB1173> (somatic clone) PMID:19228425
- Ser: Ser<Rx50> PMID:8162853; Ser<RX107> PMID:8162853; Ser<Rx112> PMID:8162853; 4 more
- Set8: Set8<20> PMID:15681608
- Sgsf: Sgsf<KO> PMID:35196492
- shg: shg<ΔS.GFP> (somatic clone, third instar larval stage) PMID:28219947; shg<1> (somatic clone, third instar larval stage) PMID:15809032; shg<ΔβS.α-Cat.GFP> (somatic clone, third instar larval stage) PMID:28219947; 2 more
- Shmt: Shmt<m3-5> (larval stage, somatic clone) PMID:36896963
- shrb: shrb<4> (somatic clone) PMID:31412999
- Sirt2: Sirt2<5B-2-35> (third instar larval stage) PMID:32589908
- skd: skd<T413> (somatic clone) PMID:12835386; skd<unspecified> (somatic clone) PMID:12835386; skd<T606> (somatic clone) PMID:12835386
- Skp2 (S-phase kinase-associated protein 2): Skp2<ex9> (third instar larval stage) PMID:21827746
- slmb: slmb<05415> PMID:9693144; slmb<00295> PMID:9693144; slmb<e4-1> PMID:9693144; 4 more
- SmD3: SmD3<k13107> PMID:8224829; SmD3<k09037> PMID:12072471
- smo: smo<1> (somatic clone) PMID:10862750
- Smox: Smox<F4> (larval stage, somatic clone) PMID:28315837; Smox<F4> (larval stage) PMID:32633716; Smox<F4> (late third instar larval stage) PMID:23293296
- Snr1: Snr1<19-21> (somatic clone, third instar larval stage) PMID:27923836; Snr1<R3> (somatic clone, third instar larval stage) PMID:27923836
- spag: spag<k12101> (larval stage, somatic clone) PMID:9491068; spag<1> (somatic clone, third instar larval stage)
- srl: srl<KG08646> PMID:41343573
- Stam: Stam<19> (somatic clone, third instar larval stage) PMID:27056762; Stam<2L3297> (somatic clone, third instar larval stage) PMID:27056762
- Stat92E: Stat92E<397> (third instar larval stage) PMID:18779571; Stat92E<397> (conditional, third instar larval stage) PMID:18779571
- stg (string): stg<6> PMID:9657151; stg<hs.PE2> PMID:9441685; stg<hs.PE2> PMID:9665132; 1 more
- stwl: stwl<hs.PC> (heat sensitive) PMID:16456582
- su(comp)3R-1: su(comp)3R-1<3R-1> (somatic clone) PMID:17110495
- Su(H) (Suppressor of Hairless): Su(H)<attP> (third instar larval stage) PMID:28475577; Su(H)<8> PMID:1617730; Su(H)<8> PMID:9665132; 11 more
- tefu (telomere fusion): tefu<Δ356> PMID:15296752; tefu<Δ356> PMID:15256487; tefu<unspecified> (larval stage) PMID:15296752
- TER94 (Transitional endoplasmic reticulum 94): TER94<k15502> (larval stage, somatic clone) PMID:38710747
- Tgi: Tgi<UAS.B> (somatic clone) PMID:23725764
- tkv: tkv<xtr> (somatic clone) PMID:15774762; tkv<12> (larval stage) PMID:33653875; tkv<7> (larval stage) PMID:11861483; 9 more
- trol: trol<JO271.49> (larval stage) PMID:36343860; trol<G0271> PMID:12203732
- Tsc1 (Tsc1): Tsc1<Q600X> (somatic clone) PMID:11348592; Tsc1<Q600X> (somatic clone) PMID:20434990; Tsc1<W243X> (somatic clone) PMID:11348591
- tsr (twinstar): tsr<N96A> (somatic clone, third instar larval stage) PMID:27041568; tsr<110M> (somatic clone, third instar larval stage) PMID:27041568
- ttv: ttv<00681b> PMID:9665133
- tup: tup<ex4> (somatic clone) PMID:17409113; tup<isl-1> (somatic clone) PMID:17409113
- tw: tw<unspecified> PMID:20644630
- tws: tws<aar-1> (larval stage) PMID:7844174; tws<j11C8> (larval stage) PMID:14973271; tws<j11C8> (larval stage) PMID:7844174
- Uba2: Uba2<N2> (somatic clone) PMID:22745316
- Ubr3: Ubr3<1> (somatic clone) PMID:25146930
- Ubx: Ubx<9.22> PMID:1935688
- vg: vg<null> (conditional, third instar larval stage) PMID:14526388; vg<DJ1R22> PMID:31425502; vg<5XQE.cZa> (somatic clone) PMID:17634191; 16 more
- Vha44 (Vacuolar H[+] ATPase 44kD subunit): Vha44<k05440> (larval stage, somatic clone) PMID:32754202
- vn: vn<L6> PMID:8824589; vn<ddd-3> PMID:6436086
- Vps2: Vps2<2> (somatic clone - Minute background, third instar larval stage) PMID:23676709; Vps2<2> (somatic clone, third instar larval stage) PMID:23676709
- Vps25: Vps25<A3> (somatic clone) PMID:17947427; Vps25<N55> (cell non-autonomous, somatic clone) PMID:16611691; Vps25<A3> (cell autonomous, somatic clone) PMID:16256743
- Vps4: Vps4<3B1> (somatic clone, third instar larval stage) PMID:25790850
- Vps60: Vps60<9.2> PMID:31412999; Vps60<9.2> (temperature conditional) PMID:31412999
- Walker: Walker<1> PMID:10779909
- wg: wg<l-12> PMID:9665132; wg<l-17> PMID:19809090; wg<Sp-1> PMID:8846894; 5 more
- wt: wt<ts>
- wts: wts<x1> (somatic clone) PMID:23725764; wts<x1> (somatic clone) PMID:20951343; wts<x1> (somatic clone) PMID:19531586; 6 more
- wupA: wupA<23437> (progressive, somatic clone, wandering third instar larval stage) PMID:27437768
- Xrcc2 (X-ray repair cross complementing 2): Xrcc2<CC> (third instar larval stage) PMID:32006716
- yki: yki<B5> (somatic clone) PMID:18258486; yki<B5> (somatic clone) PMID:19330023; yki<B5> (somatic clone) PMID:21238929; 8 more
- zda: zda<null> (somatic clone, third instar larval stage) PMID:28904211
- zfh2: zfh2<MS209> PMID:12591247

Further genes annotated to more specific terms (6):
Sox15 ct Cirl crol neur capt
